tRNA wobble base 5-methoxycarbonylmethyl-2-thiouridinylation
Saccharomyces cerevisiae S288C, Gene Ontology annotations

The process whereby a wobble base uridine residue in a tRNA is modified to 5-methoxycarbonylmethyl-2-thiouridine.

Identifier: GO:0002926
Synonyms: mcm5 modification; mcm5s2U34 biosynthesis; tRNA wobble base 5-methoxycarbonylmethyl-2-thiouridine biosynthesis
Parent terms: is a tRNA wobble uridine modification
Aspect: biological process
Evidence codes: IBA biological aspect of ancestor; IDA direct assay; IEA electronic annotation; IMP mutant phenotype

Genes annotated directly (4):
- CBR1 (cytochrome-b5 reductase): involved in, IMP PMID:27694803
- ELP3 (Elongator subunit ELP3): involved in, IDA PMID:17018299; IBA; IEA
- IKI3 (Elongator subunit IKI3): involved in, IBA
- KTI11 (Kti11p): involved in, IMP PMID:27694803
